PMC4172779-13048 2014 87 MOESM1 ESM.pdf-24-MAZ MAZ
Homo sapiens, Enrichr library Rummagene transcription factors

Study: PMC4172779
Set type: gene sets mined from supplementary tables of open-access papers
Resource: https://rummagene.com/

Genes (43):
- AFF1 (ALF transcription elongation factor 1)
- ALDH6A1 (aldehyde dehydrogenase 6 family member A1)
- ATXN3 (ataxin 3)
- CD46 (CD46 molecule)
- CD99 (CD99 molecule (Xg blood group))
- CIITA (class II major histocompatibility complex transactivator)
- MAP3K3 (mitogen-activated protein kinase kinase kinase 3)
- MAP3K4 (mitogen-activated protein kinase kinase kinase 4)
- MAP3K9 (mitogen-activated protein kinase kinase kinase 9)
- MBD1 (methyl-CpG binding domain protein 1)
- MBNL1 (muscleblind like splicing regulator 1)
- MC1R (melanocortin 1 receptor)
- MC2R (melanocortin 2 receptor)
- MC5R (melanocortin 5 receptor)
- MCF2 (MCF.2 cell line derived transforming sequence)
- MCL1 (MCL1 apoptosis regulator, BCL2 family member)
- MDFI (MyoD family inhibitor)
- MDH2 (malate dehydrogenase 2)
- ME2 (malic enzyme 2)
- MEIS1 (Meis homeobox 1)
- MEN1 (menin 1)
- MEP1A (meprin A subunit alpha)
- MGAT1 (alpha-1,3-mannosyl-glycoprotein 2-beta-N-acetylglucosaminyltransferase)
- MGAT2 (alpha-1,6-mannosyl-glycoprotein 2-beta-N-acetylglucosaminyltransferase)
- MGAT5 (alpha-1,6-mannosylglycoprotein 6-beta-N-acetylglucosaminyltransferase)
- MGST2 (microsomal glutathione S-transferase 2)
- MIF (macrophage migration inhibitory factor)
- MLH1 (mutL homolog 1)
- MLLT6 (MLLT6, PHD finger containing)
- MMP19 (matrix metallopeptidase 19)
- MNAT1 (MNAT1 component of CDK activating kinase)
- MNT (MAX network transcriptional repressor)
- MOCS1 (molybdenum cofactor synthesis 1)
- MOCS2 (molybdenum cofactor synthesis 2)
- MOS (MOS proto-oncogene, serine/threonine kinase)
- MOV10 (Mov10 RNA helicase)
- MPG (N-methylpurine DNA glycosylase)
- MPI (mannose phosphate isomerase)
- MPL (MPL proto-oncogene, thrombopoietin receptor)
- MPP1 (MAGUK p55 scaffold protein 1)
- MPP2 (MAGUK p55 scaffold protein 2)
- MPST (mercaptopyruvate sulfurtransferase)
- SMCP (sperm mitochondria associated cysteine rich protein)
